microRNA set: protein serine/threonine kinase activity
Species: Mus musculus
Database: miEAA, miRPathDB GO Molecular function mature

microRNAs (3):
mmu-miR-3112-5p, mmu-miR-1948-3p, mmu-miR-151-5p
